# chemokine metabolic process

Organism: Homo sapiens
Source: Harmonizome dataset GO Biological Process Annotations 2015
Set type: biological process

The chemical reactions and pathways involving chemokines, any member of a family of small chemotactic cytokines; their name is derived from their ability to induce directed chemotaxis in nearby responsive cells. All chemokines possess a number of conserved cysteine residues involved in intramolecular disulfide bond formation. Some chemokines are considered pro-inflammatory and can be induced during an immune response to recruit cells of the immune system to a site of infection, while others are considered homeostatic and are involved in controlling the migration of cells during normal processes of tissue maintenance or development. Chemokines are found in all vertebrates, some viruses and some bacteria. (Gene Ontology, GO_0050755)

Genes (4):
CYP11A1, IL18, STAR, TREM1

Link: http://amigo.geneontology.org/amigo/term/GO:0050755
